Organism: Sus scrofa
Source: Gene Ontology annotations
Aspect: molecular function
Evidence codes: IBA biological aspect of ancestor

Genes annotated directly (2):
- BCO1 (beta-carotene oxygenase 1): enables, IBA
- BCO2 (beta-carotene oxygenase 2): enables, IBA

GO term: carotenoid dioxygenase activity
Catalysis of the oxidative cleavage of carotenoids.
Identifier: GO:0010436
Parent terms: is a oxidoreductase activity, acting on single donors with incorporation of molecular oxygen, incorporation of two atoms of oxygen
